immunological synapse formation
Rattus norvegicus, Gene Ontology annotations

The formation of an area of close contact between a lymphocyte (T-, B-, or natural killer cell) and a target cell through the clustering of particular signaling and adhesion molecules and their associated membrane rafts on both the lymphocyte and target cell, which facilitates activation of the lymphocyte, transfer of membrane from the target cell to the lymphocyte, and in some situations killing of the target cell through release of secretory granules and/or death-pathway ligand-receptor interaction.

Identifier: GO:0001771
Synonyms: formation of immunological synapse
Parent terms: is a cell-cell recognition; part of lymphocyte activation
Aspect: biological process
Evidence codes: IBA biological aspect of ancestor; IEA electronic annotation; IGI genetic interaction; ISO sequence orthology; ISS sequence or structural similarity

Genes annotated directly (9):
- Ccl19 (C-C motif chemokine ligand 19): involved in, ISO
- Ccl21 (C-C motif chemokine ligand 21): involved in, ISO
- Cd6 (Cd6 molecule): involved in, IEA; ISO
- Cd81 (Cd81 molecule): involved in, ISS; ISO
- Ephb1 (Eph receptor B1): acts upstream of or within, IGI with Nck2 PMID:17310244; IGI with Git1 PMID:17310244
- Git1 (GIT ArfGAP 1): acts upstream of or within, IGI with Nck2 PMID:17310244; IGI with Ephb1 PMID:17310244
- Msn (moesin): involved in, ISS; ISO
- Nck2 (NCK adaptor protein 2): acts upstream of or within, IGI with Ephb1 PMID:17310244; IGI with Git1 PMID:17310244
- Prf1 (perforin 1): involved in, IBA; ISO

Genes annotated directly: acts upstream of or within, ISO (5):
- Dock2 (dedicator of cytokinesis 2)
- Cd2ap (CD2-associated protein)
- Dlg1 (discs large MAGUK scaffold protein 1)
- Spag6l (sperm associated antigen 6-like)
- Dock8 (dedicator of cytokinesis 8)

Shown not to apply (1):
- Coro1a (coronin 1A): involved in, ISO
